abdominal 9 lateral chordotonal organ lch3/1
Drosophila melanogaster, Alliance of Genome Resources curated wild-type expression

Lateral chordotonal organ group located in larval abdominal segment 9 close to the dorsocaudal sensory cone (Campos-Ortega and Hartenstein, 1997). It is composed of a triscolopidial and a monoscolopidial chordotonal organ.

Identifier: FBbt:00002945
Parent terms: is a larval sense organ; is a chordotonal organ; part of larval abdominal segment 9

Genes expressed here (1):
- tau (tau): (embryonic stage 15, immunohistochemistry) PMID:11578871; (embryonic stage 16, immunohistochemistry) PMID:11578871; 1 more
